increased cellular glutathione disulfide level
Schizosaccharomyces pombe, PomBase single-locus phenotype annotations

A cell phenotype observed in the vegetative growth phase of the life cycle in which the amount of glutathione disulfide (GSSG) measured in a cell is higher than normal.

Identifier: FYPO:0001111
Synonyms: increased cellular glutathione disulfide level during vegetative growth; increased cellular glutathione disulphide level; increased cellular GSSG level; increased cellular oxidised glutathione level
Parent terms: is a increased level of substance in cell during vegetative growth

Genes whose perturbation gives this phenotype (2):
- pap1 (DNA-binding transcription factor, oxidative stress-responsive Pap1/Caf3): pap1delta (deletion, Enzyme assay data) PMID:9287302
- pgr1 (glutathione reductase Pgr1;glutathione-disulfide reductase Pgr1): pgr1+ (wild_type, Knockdown, Substance quantification) PMID:16950927; pgr1+ (wild_type, Knockdown, Enzyme assay data) PMID:9287302
